lipid translocation (GO:0034204)
Saccharomyces cerevisiae, YeastEnrichr library GO Biological Process 2018

Set type: genes annotated to a Gene Ontology biological process

Genes (14):
- DNF3 (aminophospholipid-translocating P4-type ATPase DNF3)
- DNF2 (aminophospholipid-translocating P4-type ATPase DNF2)
- YNR048W (putative aminophospholipid translocase regulatory protein)
- RSB1 (phospholipid-translocating ATPase RSB1)
- MDM35 (Mdm35p)
- UPS1 (Ups1p)
- DRS2 (aminophospholipid-translocating P4-type ATPase DRS2)
- KIN82 (putative serine/threonine protein kinase KIN82)
- RFT1 (glycolipid translocation protein)
- LEM3 (Lem3p)
- CDC50 (aminophospholipid translocase regulatory protein CDC50)
- NEO1 (aminophospholipid-translocating P4-type ATPase NEO1)
- ANY1 (Any1p)
- DNF1 (aminophospholipid-translocating P4-type ATPase DNF1)
